Organism: Danio rerio
Source: FishEnrichr library GO Biological Process GeneRIF Predicted zscore
Set type: genes predicted for the term from their co-expression with genes already linked to it

Genes (93):
isl2a, tbx20, stac3, col4a5, trim63a, igf2bp1, mybpc2b, myo18aa, cdh2, mical2a, cap2, boc, tfap2a, rock2a, tpm4a, epha4a, actc2, zeb1b, dusp6, dld, rapsn, myh10, vclb, col18a1a, fzd2,
ewsr1a, gsk3ba, gbx2, ascl1b, ngs, chrnd, popdc2, popdc1, vdac2, myo18ab, cav1, fras1, slit3, lrrc39, tnnt2a, fgfr2, atp1a2a, neurog1, plod1a, col2a1b, cav3, rnf207b, rpl5a, meis3, smad1,
actn2b, msrb3, gas6, gli1, rpl22, hspb7, atoh8, naca, col11a2, tmod4, dtnba, hoxb8a, notch3, itgb1a, smyd1b, nr2f1a, alcama, meis1b, mcamb, hoxd4a, unc45b, tnnt3a, ldb3a, dla, atp2a1,
mef2ca, macf1a, inppl1a, tnnt2c, jam3b, mdka, ppp2r3a, mylpfa, crabp2a, col4a6, frem3, smyd1a, yap1, smyhc1, nppa, frem1b, cdon, slc6a9

Gene set: regulation of myoblast fusion (GO:1901739)
